Organism: Macaca mulatta
Source: Gene Ontology annotations
Aspect: molecular function
Evidence codes: IBA biological aspect of ancestor; IEA electronic annotation

Genes annotated directly (1):
- SRR: enables, IEA; IBA

GO term: serine racemase activity
Catalysis of the reaction: L-serine = D-serine.
Identifier: GO:0030378
Parent terms: is a amino-acid racemase activity
